Disease: 2p21 microdeletion syndrome without cystinuria
Species: Homo sapiens
Database: Orphanet rare diseases and associated genes
Description: 2p21 microdeletion syndrome without cystinuria is a rare partial autosomal monosomy characterized by weak fetal movements, severe infantile hypotonia and feeding difficulties that spontaneously improve with time, urogenital abnormalities (hypospadias or hypoplastic labia majora), global development delay, mild intellectual disability and facial dysmorphism (dolichocephaly, frontal bossing, bilateral ptosis, midface retrusion, open mouth with tented upper lip vermilion). Affected individuals have borderline elevated serum lactate but no cystinuria.
Identifier: ORPHA:369881
Parent terms: is a Homozygous 2p21 microdeletion syndrome

Associated genes (2):
- CAMKMT (calmodulin-lysine N-methyltransferase): role in the phenotype, PMID:23794250
- PREPL (prolyl endopeptidase like): role in the phenotype, PMID:23794250
